Organism: Homo sapiens
Source: Probes & Drugs

Targets (4):
- ABL1 (ABL proto-oncogene 1, non-receptor tyrosine kinase): biochemical pActivity 4.7
- DYRK1B (dual specificity tyrosine phosphorylation regulated kinase 1B): biochemical pActivity 4.84
- PIP5K1A (phosphatidylinositol-4-phosphate 5-kinase type 1 alpha): biochemical pActivity 4.79
- SMYD2 (SET and MYND domain containing 2): inhibitor; biochemical pActivity 7.82; cellular pActivity 6.22

Compound: LLY-507
